hereditary spastic paraplegia 4
Rattus norvegicus, Alliance of Genome Resources disease annotations

A hereditary spastic paraplegia that is characterized by slowly progressive muscle weakness and spasticity and has material basis in mutation in the SPAST gene on chromosome 2p22.

Identifier: DOID:0110792
Synonyms: autosomal dominant spastic paraplegia 4; autosomal dominant spastic paraplegia type 4; familial spastic paraplegia autosomal dominant 2; FSP2; spastic paraplegia 4; spastic paraplegia type 4
Parent terms: is a autosomal dominant disease; is a hereditary spastic paraplegia
Evidence codes: IEA electronic annotation

Associated genes (1):
- Spast (spastin): implicated via orthology, IEA based on SPAST (Hsa), Spast (Mmu), spas (Dme)
